Relations of Homo sapiens AKAP3 in curated interaction databases, through Pathway Commons

AKAP3 interacts with ACTN1 (HPRD) [PMID 12446711]; ACTN2 (HPRD) [PMID 12446711]; AFDN (HPRD) [PMID 12446711]; AKAP4 (BioGRID/HPRD) [PMID 12606363]; BRAP (IntAct/BioGRID) [PMID 25820252]; GNA13 (BioGRID/HPRD) [PMID 11696326]; PRKACA (HPRD) [PMID 11696326]; PRKAR1A (IntAct/BioGRID) [PMID 26186194, 28514442, 33961781]; PRKAR2A (IntAct/BioGRID/HPRD) [PMID 10319321, 11278869, 11696326]; ROPN1 (BioGRID/HPRD) [PMID 11278869]; ROPN1B (IntAct/HPRD) [PMID 11278869]; ROPN1L (IntAct/BioGRID/HPRD) [PMID 11278869]; SPA17 (BioGRID/HPRD) [PMID 15257753]; SSX2 (HPRD) [PMID 12007189]; SSX2B (HPRD) [PMID 12007189]; SSX3 (HPRD) [PMID 12007189].